Gene list: UDP-glucosyltransferase activity (GO:0035251)
Species: Saccharomyces cerevisiae
Database: YeastEnrichr library GO Molecular Function 2018
Set type: genes annotated to a Gene Ontology molecular function

Genes (14):
ALG5 ATG26 FKS1 FKS3 GLG1 GLG2 GSC2 GSY1 GSY2 KRE5 TPS1 TPS2 TPS3 TSL1
